Organism: Mus musculus
Source: miEAA, miRTarBase mature

microRNAs (6):
mmu-miR-9-5p, mmu-miR-429-3p, mmu-miR-200a-3p, mmu-miR-200c-3p, mmu-miR-200b-3p, mmu-miR-181a-5p

microRNA set: Flt1
